TAL1 G1E-ER4 mm9
Mus musculus, Enrichr library ENCODE TF ChIP-seq 2015

Set type: target genes near binding peaks of a transcription factor in ChIP experiments
Resource: http://genome.ucsc.edu/ENCODE/downloads.html

Genes (810):
Usb1, Spaca9, Ep400, Psg16, Cyb5r3, Bclaf1, Fbxw5, Tuba4a, Sphk1, C920006O11Rik, Traf5, Eaf1, Ptpa, 1810064F22Rik, Emc10, Ache, Pcbp1, Ttll12, Tcp11l2, Lrrc8b, Mbnl1, Gypc, Fbxo3, Lmo2, BC021767,
Nucb1, Slc51a, Nomo1, Ttpal, Lbr, Ripor1, Slfn14, Cmc2, Irf3, Slc1a5, Ndufs5, Ppp2r1b, Vps37b, Nudt22, Tead3, Pdia2, Chd9, Atp6v1e1, Gm10785, Art4, Epb41, Hmbs, Klhl7, Txndc9, Nanp,
Irgq, Nhlrc4, Tmed1, Scarb1, Mvb12a, Tedc2, Colec11, Degs1, Dtymk, Fxn, Parp16, R3hdm4, Cenph, Shmt2, Eif2ak1, Lrrfip2, Tbc1d5, Nprl3, Slx4, Top3a, Atp13a1, Or10h5, Polg, Gdpgp1, Trim12c,
Commd9, Aph1a, Urod, Sin3a, Rgs18, Wdr3, Nr1d2, Atmin, Gas2l1, Skil, Rab30, Stx11, Taok3, Canx, Adgre5, 4933416M07Rik, Mtf1, Ccl25, Inf2, Zfp790, Gfap, Ccdc63, Chpf, Ormdl3, Sdhd,
Spta1, Ninl, St3gal5, Ptprv, Dazap1, Art1, Hectd3, Dnajc8, Pold1, Gps2, Ankfy1, Mir3069, Cib1, Ndst2, Il9r, Gm17762, Mir486, Adcy6, Id1, Reep5, Gm8363, Slc44a1, Nupr1, Mynn, Slc26a11,
Ifngr2, Erln, Trim15, Med17, St3gal2, Wwp2, Chrac1, Gucd1, Afg3l2, Snord99, Prelid2, Dcaf11, Sult5a1, Atf1, Pum1, Snord57, Sptb, Cmas, Noct, Prkag1, Arl6ip1, Oscar, Utp6, Blm, Eya1,
Shld1, Smap1, Srrm1, Zfp219, Snx22, Psat1, Arhgef1, Snhg12, Pithd1, Ube2o, Ypel4, Arrb1, Eif3i, Mtfr1, Rpl41, Tmem190, 2410004B18Rik, Micall2, P2rx4, Ppp1r37, A930019D19Rik, Cpox, Ankrd61, 2010204K13Rik, Cdc6,
Asb6, Zfp821, Tprg1l, Cdk5rap3, D030028A08Rik, Snrpd3, 4833417C18Rik, Mphosph6, Rom1, Tmem120b, Cat, Mir5136, Gtpbp1, Bola3, Fibcd1, Fgf2, Atg4d, Sf3a3, Wfikkn1, Mir3103, Tipin, Nudt19, Kptn, Mpp2, Sh2b3,
Tbc1d24, Azin1, Map3k20, H3c6, Tmod1, Fen1, Unc119, Ppan, Cep70, Slc30a10, Nudt18, Rnf123, Tcp11l1, Prdx6, Pskh1, Wdr13, Nt5dc3, Trappc10, Scarna13, Dstn, Mst1, Mir3107, Rpain, Nt5c3, Timm8b,
Ptdss2, Itgb7, Grk6, Atp5f1c, Bsg, Chct1, Ing5, AV051173, Uba7, Ern1, Stmp1, Tnnc1, Gfi1b, Cmtm6, Gp1ba, Fut8, F630206G17Rik, Rnf139, Utrn, Rnaseh2a, Zfp451, Btnl10, Sbno2, Ddit3, Mir101c,
Nckipsd, Egfl8, Kel, Comtd1, Slc30a9, Dennd2c, Grk5, Hbb-bs, 1600020E01Rik, Irs3, Gadd45a, Igtp, Laptm4a, Mir199a-1, Mrpl53, Tubb4b, Map1lc3b, Setd2, Dele1, Zcchc17, Comt, 1700001K23Rik, Fn3k, Eml3, Slc22a4,
Mkln1os, Lrrc39, Cyp4f41-ps, Mppe1, Hk1os, Tmem198, Dars1, Pdxk-ps, Gm10658, Ntn3, S1pr1, Zfp319, Mgat4b, Sgsh, Orc2, Hbb-b1, Plagl2, Snx32, 9230112J17Rik, Gm15880, Zfp1, Pycr2, Thra, Gm20337, Rbp2,
Dhdh, Cd248, 3300005D01Rik, Sec22a, Noc3l, Lyl1, Pklr, Nfxl1, Abcc5, Pkd2l2, Actrt3, Natd1, Arhgef12, Usp15, Ahctf1, Ppfia4, Camta1, Tmem86b, Nsmaf, Gm16287, Nxpe2, Eif4ebp1, Ccrl2, Nfe2l2, Abcg4,
Gclm, Trim8, Tmem161a, Elavl1, Pnpo, D030056L22Rik, Letm1, Syne3, Il1bos, Crat, Hadh, Zbtb12, 5033406O09Rik, Uox, Lgals7, Rhot2, 6030468B19Rik, Cdc42ep4, Cdc42ep2, Efhd2, Depdc1b, Dnajb2, Exoc7, Sde2, Pdpk1,
Foxh1, B9d2, Txnrd2, Tab1, I830077J02Rik, Gm7244, Vars1, Tlk1, Cdan1, Ermap, Cercam, Alpk3, Kif23, Smpd1, Tirap, Tmcc2, Blvrb, Cdr2, Tmprss9, Zfp346, Prdx1, Elf1, Or5m3b, Slc43a3, Gins4,
Nopchap1, Mettl6, Tbxas1, Clint1, G3bp1, Rhag, Slc9a1, Cabin1, Vamp8, Msl1, 1700034P13Rik, Dynlt2b, Mvb12b, Mrpl11, Ptma, Gpr146, Hhex, Rps29, Wnk4, Sowaha, Spg21, Icam4, Unc50, Tspo2, Agfg2,
Arf5, Gtf2b, Josd2, Macir, Epor, Flt3l, Garin5a, Serinc3, Zfp652os, Alas2, Brd7, Adissp, Ppp1r15a, Samd14, Rapgef6, Ppox, Srsf5, Abcb6, Ralb, Ubxn2b, Arhgef40, Stk11, Slc16a10, Inhca, Paqr6,
Nup88, Rhd, Pigq, Rabgef1, Zfp385a, Gadd45g, Naga, Arl8b, Sh3glb2, Ap1ar, Gpd1, Ppp1r15b, Pradc1, Marchf6, Bcl2l12, Hook2, Itga2b, Ublcp1, Gm16938, Ctsb, Zc3h10, Gm10640, Tbl3, Asb17os, Glrx5,
Ak8, Slc16a13, Ripply3, Gm14164, Ttc39a, Mkln1, Plvap, 9330133O14Rik, Stk25, Csf2rb, Sapcd2, 5730408K05Rik, Rpp25, Ccnd2, Klhl21, Plekha4, Ppp2r5b, Rpl28, Fkbp8, Itgb2, Slc2a4, Tef, Dohh, 1700008J07Rik, Malat1,
Trim56, Camsap2, Snca, Tango2, Ptgir, Gse1, Bach1, Rbm39, Trpt1, Cenpn, Kmt5c, Smim3, Ap1m2, Slc38a5, Gm14023, Cpne7, Ackr1, Agpat5, Rmrp, Pdcd4, Pfkfb4, Hnrnpl, Tubb3, Pheta2, Nqo2,
Hecw1, Txndc11, Rnpc3, Pin1, Neurl3, Stx17, Arfgef2, Slc52a3, Fam227b, Aldh4a1, Eif3b, Nxpe4, Il4, Map2k2, Zfp983, Tbccd1, Hemgn, Ifi30, Ckap2l, Fam234b, Soat2, Pram1, Dnajc16, Rbck1, Zc3h4,
Pofut1, Selenbp1, Atp6v0a1, 1810062O18Rik, Mrpl15, Gid8, Snora61, BC028528, Tmx1, S1pr4, Cpt1a, Ctse, Hagh, Tubgcp3, Fads3, Clcn3, Smg5, Adgrg1, Gja6, Cyren, Ccdc97, Tmc8, Ccdc24, Inafm1, Tnfrsf14,
Tmod3, Ccna2, Vamp2, Dnajb11, Mob2, Eda2r, Hbb-b2, Tlnrd1, 1700086O06Rik, Cct7, Mybl2, E230016M11Rik, C8g, Frrs1, Abhd15, Ptgdr2, Mvd, Tmc6, Unc13d, Ifrd2, Slc24a1, Josd1, Tnfaip2, Rac2, Mier3,
Oxsr1, Optc, Bhlha15, Ptpn6, Herc1, Smim13, Slc4a1, Ppp6r2, Mir339, Zrsr2-ps1, Ibtk, Hectd1, Slc12a6, Ddah2, Naa38, Baz1a, Wbp4, Def6, Aldh8a1, Snora16a, Npepl1, Smim1, Nckap1, Pgls, Spty2d1,
Mir5114, Slc6a9, Grcc10, Ppp1r13b, Slc46a3, Ninj1, Uckl1os, Snx21, Arhgdig, Irgm2, Gsk3a, Mc1r, Sdhaf2, Rogdi, Cers2, Smcr8, Kcnh2, 5730460C07Rik, Eif4g1, Havcr2, Mfsd2b, Ap2a1, Ccne1, A930018P22Rik, Acss1,
Nek8, Reep6, 0610039K10Rik, Nisch, Slc25a21, Gtpbp2, Rgs11, Asic4, Smap2, Macroh2a3, Susd6, Nfix, Klf11, Daam1, Mepce, Fbxw7, Ccr1, Crlf3, Dnajc19, Mrpl52, Treml2, 1810009A15Rik, Isca1, Add1, Anp32e,
Btg2, Vpreb1a, Ncln, Gm2061, Bcat2, Cited4, Psme3, Usp14, Creg1, Artn, Kin, Tmem131l, Aqp8, Atp5mf, Rabgap1l, Ilrun, Daglb, Cpsf7, Hdlbp, BC002163, Dnm2, Sipa1, Taf1c, C2cd4a, Paqr7,
Mims2, Hnrnph1, Donson, Snrnp40, Epb42, Tnk2os, Kctd13, Mapk14, Snora44, Bid, Fermt3, Snhg10, Itm2b, Pank4, Scrt1, Fech, Reep4, Trim10, Tmem258, Zbtb39, Dux, Fahd1, Ddx28, AI467606, Coa5,
Prkab1, Usp4, Nelfa, Rsu1, Polr3k, Atp2b4, Tspan32, Kdg4, Pfkl, Arhgef25, Cln8, Sec14l1, Epn1, Ppp3cb, Zfp472, Gm19345, Rcsd1, Cct3, 4632427E13Rik, Parp1, Gypa, Kcnn4, Sack1d, Abhd16a, Kctd11,
Izumo1, Psmf1, Lonrf1, Acp5, Top3b, Dus2, Stom, Resf1, Mir5123, Trp53i13, Ptpn7, Gdap2, Wdsub1, Scrib, Ube2l6, Acyp1, Fbl, Eif5b, Dusp28, Ncoa4, Klf1, Otud5, Tmem210, 4933440J02Rik, Hnrnpr,
Ap5s1, H4c14, Prdx2, Mdc1, Uba52, E130215H24Rik, Rnase6, Mrpl38, Rad23a, Rab14, Wbp2, Orai3, Ybx3, Tmem14c, Tmem95, Cbfa2t3, Trappc9, Metap2, Fadd, Septin2, Slc39a8, Ranbp2, Irgm1, Nrgn, Prdx3,
Vdac1, Cryba4, Ssx2ip, Pdk1, Smim5, Mir5122, Apeh, Slc68a2, Vcpip1, Tfr2, 1110036E04Rik, Pigv, Gp9, Rmdn3, Tmem234, Kctd7, Ndufa3, Gpx1, Tlcd4, Rnf181, Pcyt2, Slc40a1, Cldn13, Etohd2, Evi5,
Mcph1, Il1b, Lmbr1, Arhgdib, Csk, Or10p21, Dnaja3, Iba57, Ier5, Trim58
